GO term: ribonucleotide biosynthetic process
Species: Arabidopsis thaliana
Database: Gene Ontology annotations
Description: The chemical reactions and pathways resulting in the formation of a ribonucleotide, a compound consisting of ribonucleoside (a base linked to a ribose sugar) esterified with a phosphate group at either the 3' or 5'-hydroxyl group of the sugar.
Identifier: GO:0009260
Synonyms: ribonucleotide anabolism; ribonucleotide biosynthesis; ribonucleotide formation; ribonucleotide synthesis
Parent terms: is a nucleotide biosynthetic process; is a ribonucleotide metabolic process; is a ribose phosphate biosynthetic process
Child terms with annotated genes: purine ribonucleotide biosynthetic process (77); pyrimidine ribonucleotide biosynthetic process (27); FMN biosynthetic process (1)
Aspect: biological process
Evidence codes: IDA direct assay

Genes annotated directly (1):
- AT1G30680 (toprim domain-containing protein): acts upstream of or within, IDA PMID:28977480

Further genes annotated to more specific terms (99):
UKL3, AT2G07698, NDPK1, AT3G60961, UKL5, ATP6-1, emb2742, AT2G19680, APT2, ASE2, ATP4, CARA, APT4, AT5G47435, FMN/FHY, PUR4, PUR7, AT1G30820, UPP, AT2G07741, APT5, PSKR1, AT4G23895, AT1G17410, atpB,
PUR5, ASE3, PYRB, UKL4, AT1G63660, AT1G36280, ADK2, AtMg00040, NDPK2, AT4G20320, AT5G08680, AT5G08690, AT4G26210, AT2G05140, atp1, AT1G16350, AT4G17360, PEPR1, APT1, HGPT, ATPQ, atpF, APT3, AT3G54470, VMA10,
UKL2, atpH, AT1G47370, PYRD, atpE, AT4G29480, AT1G70570, AT4G18440, AT4G25280, atp9, VHA-A3, ATPD, PYR6, AT1G51650, ADK1, AT2G34890, WAKL10, AT3G60180, AT2G37690, atp6-2, ASE1, atpI, PYR4, RSH3, ATP5,
UK/UPRT1, AT3G06200, NDPK3, NOGC1, AT4G00895, PDE334, GC1, GK-1, ADSS, PUR2, ATP3, AT1G79470, AT4G02120, ATPC1, FAC1, AT4G23900, atpA, VHA-A2, AT1G31220, AT3G18680, ATPC2, AT5G47030, AT5G08670, AGK2
